Organism: Homo sapiens
Source: miEAA, NPInter precursor

microRNAs (1):
- hsa-mir-26a-1

microRNA set: hsa circ 0011946
